# dol-P-Man:Man(1)GlcN-acyl-PI alpha-1,6-mannosyltransferase activity

Organism: Bos taurus
Source: Gene Ontology annotations
Aspect: molecular function
Evidence codes: IEA electronic annotation

Catalysis of the transfer of an alpha-D-mannosyl residue from dolichol-P-mannose to Man(1)-GlcN-acyl-PI, forming an alpha-(1->6)-D-mannosyl-D-mannose linkage. This transfers the second mannose to the GPI precursor.

Genes annotated directly (1):
- PIGV (phosphatidylinositol glycan anchor biosynthesis class V): enables, IEA

Identifier: GO:0120563
Synonyms: glycosylphosphatidylinositol-mannosyltransferase II activity; GPI-MT-II activity
Parent terms: is a alpha-1,6-mannosyltransferase activity; is a GPI mannosyltransferase activity
